Organism: Homo sapiens
Source: DSigDB
Evidence: PubChem bioassay activity

Targets (3):
- POLK (DNA polymerase kappa): Potency 79.4328 uM
- POLI (DNA polymerase iota): Potency 44.6684 uM
- APOBEC3A (apolipoprotein B mRNA editing enzyme catalytic subunit 3A)

Compound: CHLORENDIC ACID
